Organism: Mus musculus
Source: Mouse Genome Informatics, Mammalian Phenotype annotations of single-gene genotypes

Genes whose perturbation gives this phenotype (46):
- Adam19 (ADAM metallopeptidase domain 19): Adam19<Gt(Betageo)1Bbl>/Adam19<Gt(Betageo)1Bbl> PMID:14673146
- Adm (adrenomedullin): Adm<tm1Hku>/Adm<tm1Hku> PMID:11602502
- Adtrp (androgen dependent TFPI regulating protein): Adtrp<tm1.1Clu>/Adtrp<tm1.1Clu> PMID:30571485
- Angpt1 (angiopoietin 1): Angpt1<tm1Sato>/Angpt1<tm1Sato> PMID:8980224; Angpt1<tm2Sato>/Angpt1<tm2Sato> PMID:8980224
- Arhgef26 (Rho guanine nucleotide exchange factor 26): Arhgef26<tm1.1Kbur>/Arhgef26<tm1.1Kbur> PMID:23372835
- Bcas3 (BCAS3 microtubule associated cell migration factor): Bcas3<tm1.1Msin>/Bcas3<tm1.1Msin> PMID:29618843
- Braf (B-Raf proto-oncogene, serine/threonine kinase): Braf<tm1Zim>/Braf<tm1Zim> PMID:9207797
- C1galt1 (core 1 synthase, glycoprotein-N-acetylgalactosamine 3-beta-galactosyltransferase, 1): C1galt1<tm1Rpmc>/C1galt1<tm1Rpmc> PMID:14745002
- Cav1 (caveolin 1, caveolae protein): Cav1<tm1Mls>/Cav1<tm1Mls> PMID:12167625; Cav1<tm1Mls>/Cav1<tm1Mls> PMID:23652019
- Cavin1 (caveolae associated 1): Cavin1<tm1Pfp>/Cavin1<tm1Pfp> PMID:23652019
- Cavin2 (caveolae associated 2): Cavin2<tm1(KOMP)Vlcg>/Cavin2<tm1(KOMP)Vlcg> PMID:23652019
- Cd40lg (CD40 ligand): Cd40lg<tm1Imx>/? PMID:11230105
- Cd44 (CD44 antigen): Cd44<tm1Mak>/Cd44<tm1Mak> PMID:16816384
- Cdh5 (cadherin 5): Cdh5<tm1.1Ics>/Cdh5<tm1.1Ics> PMID:24858856
- Clic4 (chloride intracellular channel 4): Clic4<tm1Jce>/Clic4<tm1Jce> PMID:19197003
- Col15a1 (collagen, type XV, alpha 1): Col15a1<tm1Pih>/Col15a1<tm1Pih> PMID:11158616
- Elk3 (ETS transcription factor ELK3): Elk3<tm1.2Ics>/Elk3<tm1.2Ics> PMID:25203538
- Esm1 (endothelial cell-specific molecule 1): Esm1<tm1.1Rha>/Esm1<tm1.1Rha> PMID:25057127
- Flt1 (FMS-like tyrosine kinase 1): Flt1<tm2Msh>/Flt1<tm2Msh> PMID:15601855
- Folh1 (folate hydrolase 1): Folh1<tm1Nle>/Folh1<tm1Nle> PMID:16809768
- Hdac7 (histone deacetylase 7): Hdac7<tm1Eno>/Hdac7<tm1Eno> PMID:16873063
- Isl1 (ISL1 transcription factor, LIM/homeodomain): Isl1<tm1Tmj>/Isl1<tm1Tmj> PMID:8565076
- Klf2 (Kruppel-like transcription factor 2 (lung)): Klf2<tm1Jml>/Klf2<tm1Jml> PMID:9367982
- Mapk7 (mitogen-activated protein kinase 7): Mapk7<tm1Kda>/Mapk7<tm1Kda> PMID:12093914
- Mdk (midkine): Mdk<tm1Tmu>/Mdk<tm1Tmu> PMID:10683378
- Mgat1 (mannoside acetylglucosaminyltransferase 1): Mgat1<tm1Jxm>/Mgat1<tm1Jxm> PMID:8187759
- Mirc55: Mirc55<tm1.1Eno>/Mirc55<tm1.1Eno> PMID:18694565
- Ngf (nerve growth factor): Ngf<tm1.1Blhe>/Ngf<+> PMID:23091165
- Pdgfb (platelet derived growth factor subunit B): Pdgfb<tm1Cbet>/Pdgfb<tm1Cbet> PMID:11331305
- Pdgfrb (platelet derived growth factor receptor, beta polypeptide): Pdgfrb<tm1Sor>/Pdgfrb<tm1Sor> PMID:11331305
- Piezo1 (piezo-type mechanosensitive ion channel component 1): Piezo1<tm1a(KOMP)Wtsi>/Piezo1<tm1a(KOMP)Wtsi> PMID:25119035; Piezo1<tm1a(KOMP)Wtsi>/Piezo1<+> PMID:25119035
- Plod3 (procollagen-lysine, 2-oxoglutarate 5-dioxygenase 3): Plod3<tm1Rmyl>/Plod3<tm1Rmyl> PMID:16467571; Plod3<tm2Rmyl>/Plod3<tm2Rmyl> PMID:16467571
- Plvap (plasmalemma vesicle associated protein): Plvap<tm1.2Rvst>/Plvap<tm1.2Rvst> PMID:23237953
- Ppara (peroxisome proliferator activated receptor alpha): Ppara<tm1Gonz>/Ppara<tm1Gonz> PMID:10801788
- Psap (prosaposin): Psap<tm1Suz>/Psap<tm1Suz> PMID:9678511; Psap<tm4.1Ggb>/Psap<tm4.1Ggb> PMID:23446636; Psap<tm2.1Juma>/Psap<tm2.1Juma> PMID:20175216; 1 more
- Psen1 (presenilin 1): Psen1<tm1Hko>/Psen1<tm1Hko> PMID:12834865
- Ptprj (protein tyrosine phosphatase receptor type J): Ptprj<tm1Taka>/Ptprj<tm1Taka> PMID:12588999
- Rasip1 (Ras interacting protein 1): Rasip1<tm1.1Wye>/Rasip1<tm1.1Wye> PMID:23886837
- Reck (reversion-inducing-cysteine-rich protein with kazal motifs): Reck<tm1Ito>/Reck<tm1Ito> PMID:11747814
- S1pr1 (sphingosine-1-phosphate receptor 1): S1pr1<tm1Rlp>/S1pr1<tm1Rlp> PMID:11032855
- Selp (selectin, platelet): Selp<tm2Hyn>/Selp<tm2Hyn> PMID:9817767
- Shc1 (src homology 2 domain-containing transforming protein C1): Shc1<tm1Paw>/Shc1<tm1Paw> PMID:10809671
- Smad5 (SMAD family member 5): Smad5<tm1Cxd>/Smad5<tm1Cxd> PMID:10079220
- Tek (TEK receptor tyrosine kinase): Tek<tm1Dmt>/Tek<tm1Dmt> PMID:15899871; Tek<tm1Sato>/Tek<tm1Sato> PMID:9683559
- Tie1 (tyrosine kinase with immunoglobulin-like and EGF-like domains 1): Tie1<tm1Sato>/Tie1<tm1Sato> PMID:7596437
- Vezf1 (vascular endothelial zinc finger 1): Vezf1<tm1Stmn>/Vezf1<tm1Stmn> PMID:15882861

Further genes annotated to more specific terms (16):
Vegfa, Qki, Rarb, Manba, Bcl2, Arsg, Itgb8, Git1, Pald1, Ptpn12, Crebbp, Wfdc2, Nos3, Sox18, Mfsd1, Glmp

Phenotype: abnormal vascular endothelial cell morphology
any structural anomaly of the cells that line the vasculature
Identifier: MP:0006055
Synonyms: abnormal vascular endothelium
Parent terms: is a abnormal blood vessel endothelium morphology
Child terms with annotated genes: abnormal pulmonary endothelial cell surface (5); increased vascular endothelial cell number (6); decreased vascular endothelial cell number (8); abnormal liver sinusoidal endothelial cell morphology (4)
